Organism: Homo sapiens
Source: ChEA3 tissue library, fibroblast
Content: genes co-expressed with the factor in samples of this tissue

Co-expressed genes (300):
CD6, ARGFXP1, WDR31, DACT3, H4C1, MARCKSL1P2, S1PR3, OR51E2, ZNF781, ZGLP1, H2BC3, U91328.2, SHF, ATG16L2, H2AC12, AZU1, H4C2, NCKAP1L, ANKRD30B, ODAD1, H2BC11, H4C13, GTF2IRD2, ZFR2, GPR137C,
NPHP1, LGR6, ZNF638, AC098614.2, TTI2, PLEKHJ1, H3C13, PLCD4, ATP5PD, ISCA1, H2BC2P, KCNMB4, KY, ACSF2, KLHL2, TMEM120B, ZNF90P3, H2AC4, H4C9, TSPAN10, OSBPL10, H4C11, EFCAB12, DDX19A, H4C16,
TUBD1, KIR2DL2, H2BC20P, RTCA, H4C15, DDX25, H2AC15, H2AC7, ST8SIA1, PCDHGB8P, VENTX, AC011515.2, E2F3P2, H4C8, GPR4, PTCH2, H4C5, H3C12, KIAA0586, H2BC17, YEATS2, FKRP, DPP9, AC002314.4, LNX2,
NEK4, AMT, ZNF3, TOR3A, C20orf144, NOX5, H3P4, XYLT2, H2BC10, BLTP3A, DAGLB, SULT1C2, SLC28A2, H2AC21, PRMT7, CCDC24, CCL16, CTD-2369P2.10, NPAP1P3, ZNF500, GRAMD4P5, SGSM2, H2BC27P, SLC24A4, SEC22A,
ZNF623, SLC1A6, ZNF835, H2AC11, RAB37, SIAE, CDC5L, H3C3, DUX4L45, BRIX1, CDY3P, GTF3C5, H2AC8, SPATA32, OR2T2, DNAL1, D2HGDH, ZNF277, ADGRD2, RBMY2EP, FAM197Y4, HS3ST2, CHAF1B, H4C14, LAIR1,
MAP3K11, OR2B11, H2BC4, H2AC19, RP11-358N4.3, RP11-285M22.2, H2BC15, RIMBP3, MAPK9, BAGE2, H2AC16, AC111200.2, OR51F2, DAND5, CICP9, KRT71, TMEM107, H3C10, VPS50, SPIB, LASP1NB, NUGGC, TSPY6P, ZSCAN5A, REXO1L11P,
PGPEP1, H3C15, H3C14, TMEM235, INTS10, POMZP3, INMT, NDRG3, MAPK12, H3C1, NGRN, H2BC7, RP11-497H16.5, KRTAP10-2, EPHA3, ZNF354B, OR2Q1P, BLCAP, H4C6, SSTR4, H4C4, RP11-1217F2.9, PRDM12, COA5, TMEM130,
MRPS17P1, ERVW-2, GNPTAB, PRNT, PPP1R1AP2, GREB1, H2BC9, VN1R4, EHMT1, KRTAP12-3, CAPZA3, MATCAP2, TCF7L1, SAMD13, H2AC2P, DEFB4A, VTI1A, RP11-26H16.4, FOXR2, OR9Q2, NDUFS7, BRAT1, OR10H2, RP11-483E23.2, TSPY2,
AKIP1, ANGPT2, CICP1, PLA2G4D, RP11-231P20.6, BRF1, H2BC12L, KIN, ZSCAN31, SLC16A10, AC090283.3, MTCYBP24, TMEM248P1, TEDDM1, LCE1C, SPAG7, F9, ACOXL, H3C2, PTCH1, OR13C1P, RP11-62G11.1, DEF8, RP11-301G19.2, HMOX2,
ICA1L, H3C7, DBP, TAF1D, H2BC5, HEMK1, ALDH8A1, MIGA1, ADGRF1, C5AR2, LCE3E, H2AC25, SLC11A1, RP11-572H4.1, SKP2, OR4F16, OR4F29, CUBNP3, H4C12, CDY19P, PRELID1P2, ELAPOR1, PPP4R3B, RP11-515C16.1, MICA,
RP11-403B2.3, GLRX5, ZAR1L, OR10J8P, ZNF556, ANKRD13D, GSG1L2, NUP210P1, DHX34, HES7, CPA1, LORICRIN, ANKRD62, ODAPH, TXK, HLCS, AL358852.1, AC018865.5, H2AC13, GPR31, ADGRF5P2, TRBV12-2, RP4-738P15.4, RP11-473P24.2, RIMBP3B,
OR13C9, OR1D3P, UAP1L1, ZNF382, REG3G, H2AC6, FMO8P, AC135999.2, PRR20A, PRR20B, PRR20D, PRR20E, CUBNP1, RPL7L1, DNAI4, BNIP3P34, REXO1L9P, SLC25A1P3, AQP7P2, TRBV5-5, ADCY9, OR6C7P, H2BC18, OR7E1P, SERAC1

Transcription factor: ARGFX (arginine-fifty homeobox)
